GO term: regulation of lipid biosynthetic process
Species: Escherichia coli K-12
Database: Gene Ontology annotations
Description: Any process that modulates the frequency, rate or extent of the chemical reactions and pathways resulting in the formation of lipids.
Identifier: GO:0046890
Synonyms: regulation of lipid anabolism; regulation of lipid biosynthesis; regulation of lipid formation; regulation of lipid synthesis; regulation of lipogenesis
Parent terms: is a regulation of biosynthetic process; is a regulation of lipid metabolic process
Regulates: regulates lipid biosynthetic process
Child terms with annotated genes: regulation of fatty acid biosynthetic process (7); positive regulation of lipid biosynthetic process (1); negative regulation of lipid biosynthetic process (2)
Aspect: biological process
Evidence codes: IEA electronic annotation

Genes annotated directly (1):
- lapB (lipopolysaccharide assembly protein B): involved in, IEA

Further genes annotated to more specific terms (7):
PII-1 accC fabR fadR plsX plsY gnsA
